Disease: meningitis
Species: Mus musculus
Database: Alliance of Genome Resources disease annotations
Description: A central nervous system disease that is characterized by an inflammation of the pia-arachnoid meninges. It can be caused by growth of bacteria, fungi, or parasites within the subarachnoid space or by the growth of bacteria or viruses within the meningeal or ependymal cells.
Identifier: DOID:9471
Synonyms: meningitides; pachymeningitides; pachymeningitis
Parent terms: is a central nervous system disease; is a Inflammation
Child terms with annotated genes: meningoencephalitis (1); fungal meningitis (3); bacterial meningitis (33)
Evidence codes: IEA electronic annotation

Associated genes (9):
- Chi3l1 (chitinase 3 like 1): marker via orthology, IEA based on Chi3l1 (Rno)
- Gstp1 (glutathione S-transferase, pi 1): marker via orthology, IEA based on GSTP1 (Hsa)
- Gstp2 (glutathione S-transferase, pi 2): marker via orthology, IEA based on GSTP1 (Hsa)
- Gstp3 (glutathione S-transferase pi 3): marker via orthology, IEA based on GSTP1 (Hsa)
- Hcn1 (hyperpolarization activated cyclic nucleotide gated potassium channel 1): marker via orthology, IEA based on Hcn1 (Rno)
- Hcn2 (hyperpolarization-activated, cyclic nucleotide-gated K+ 2): marker via orthology, IEA based on Hcn2 (Rno)
- Igf2 (insulin-like growth factor 2): marker via orthology, IEA based on IGF2 (Hsa)
- Plau (plasminogen activator, urokinase): marker via orthology, IEA based on PLAU (Hsa)
- Plaur (plasminogen activator, urokinase receptor): marker via orthology, IEA based on PLAUR (Hsa)

Further genes annotated to more specific terms (36):
Tlr2, Lgals9, Ngf, Aif1, Fcgr2b, Tnf, Camp, Marco, Ache, Cxcl1, S100b, Il6, Crp, Parp1, Serping1, Cd46, Trem1, Cysltr1, Adam17, Pdcd1, Mmp9, Lgals3, Bdnf, Fcgr3, Il4ra,
Mmp13, Nod2, Mbl2, Cd274, Bche, Rela, Ntrk2, Irak4, Cysltr2, Tlr4, Mmp2
